Organism: Homo sapiens
Source: Harmonizome dataset GO Biological Process Annotations
Set type: biological process
Association: gene-biological process associations from curated gene annotations
Measurement: association by literature curation

Genes (9):
- BCL6 (BCL6 transcription repressor)
- C4BPA (complement component 4 binding protein alpha)
- C4BPB (complement component 4 binding protein beta)
- CR1 (complement C3b/C4b receptor 1 (Knops blood group))
- FOXJ1 (forkhead box J1)
- FOXP3 (forkhead box P3)
- NDFIP1 (Nedd4 family interacting protein 1)
- PTPN6 (protein tyrosine phosphatase non-receptor type 6)
- THOC1 (THO complex subunit 1)

Gene set: negative regulation of b cell mediated immunity
Any process that stops, prevents, or reduces the frequency, rate, or extent of B cell mediated immunity. (Gene Ontology, GO_0002713)
Link: http://amigo.geneontology.org/amigo/term/GO:0002713
